# DAUDI HAEMATOPOIETIC AND LYMPHOID TISSUE

Organism: Homo sapiens
Source: Enrichr library Cancer Cell Line Encyclopedia
Set type: genes highly expressed in a cancer cell line relative to other lines
Resource: https://portals.broadinstitute.org/ccle/home

Genes (391):
ALDOB BRWD1 SNX22 AKAP6 CMAHP LOC100506071 FCRLA REG1B SPI1 HTR3A TTTY10 BFSP2 RNASE11 IRAG2 AFF3 OMG LOC100507634 MZB1 NIBAN3 PRDM10 HMGB4 UBE2J1 RAD17 STK40 MATN4
MYO9A SPATA31F1 SPIB NLRP4 MORC2-AS1 LOC729178 LOC100506413 LINC02909 MROH8 LSM10 FCRL3 GRIK1-AS1 XK IRF8 SLAMF6 RAD9B LOC400958 TMCC2 TXLNB TNFSF8 H4C1 LOC100505851 C20orf96 GRID1 SPINK2
CD22 PVRIG STIM2 TGM4 MCF2L2 DNHD1 VPREB3 DPEP2 MARCHF1 AVIL LOC100505933 GABRQ DTX1 SNTG2 LOC100129961 ABCB4 TMEM131L VNN2 ST7-OT4 LIMD2 P2RY10 ADORA2A LRRK1 PEX5 TBC1D1
PPP4R1L AFF2 SHLD1 RASGRP3 ACY3 HLA-DOA LINC00905 HLA-DPB1 SH2D3C MGC15705 DBIL5P LINC00526 TCL1A ICMT-DT DBIL5P2 USP34 LSP1 LOC283624 LOC653739 EIF2AK3 BMP3 TLR7 RGS13 GTSE1-DT SYNE2
LOC100507468 LOC100507330 THAP9 RIPOR2 LOC100505930 RLN1 MED26 CDK13 SLC9C2 CD79B RNF19B CCDC69 CR2 CIMIP4 LOC100652996 PCGEM1 ZNF831 MRGPRX1 BMP7 ZFAND4 FOLR2 TAF4B ELL3 KCTD7 TMEM277P
SLC2A5 LOC100507557 IGKC TRANK1 RASAL1 LOC100505942 MYO1H KLRG1 LOC100129827 HLA-DQA1 LOC100130100 ZDHHC14 VAMP1 E2F5 DMXL1 RDM1 GPLD1 CD79A LOC727869 HLA-DOB LOC100507616 CAMLG RNF144B ZNF581 CCL25
DCK CD80 REL KCNN3 SLC24A4 LOC100507007 GRAP PSMA8 LOC100506051 LOC100128751 LOC100506331 ZMAT1 SIT1 GLYATL1 GNAL BTLA PABIR1 POU2F2 ABI1 ZNF385B WDFY4 RBMXL2 CCDC171 SLC7A3 STAP1
LOC283663 LOC286149 LINC00487 LOC100507228 LILRB1 TLR10 TAGAP KLHL6 SERPINB9P1 ZBTB48 NLRC4 FLJ21369 SERPINA9 LY86 NEIL1 GNG7 ZC3H6 HCG27 SEC14L1 MILR1 RASSF6 CNTNAP4 LY9 FCGR2B USP49
LOC100507006 FCRL2 TERF2 PRDM15 LOC283693 LOC148696 TLR9 CLEC2D CD19 NLRP11 FRMPD3 CXCR5 CYBB GCSAM LOC100131067 TTC21A SUGCT POLR1HASP POU2AF1 CCDC110 SLC13A1 RAPGEF2 LRIG1 PUS10 CPNE5
SH2D1A ANKRD36BP2 FMO4 NCR3 CCDC85A CD72 PRL S1PR2 IQCF2 C9orf57 FCN1 FAM81A GGA2 EHMT1 E2F2 CARMIL2 LOC100507322 PTPN18 RBM6 CD38 TRPC7 THSD7B SAMD12 CBX3P2 GPM6A
HEMGN MTMR8 LOC100131733 PTPN22 LOC100505622 ANK1 NEK8 FCRL1 SUSD3 CARF TCL6 HELQ IGLV5-45 SHCBP1L DNASE1 LOC158696 TMEM131 SPO11 SLC6A16 ATP8A1 TAPT1 SP140 LOC91450 BLK IGKV4-1
PTPRCAP PNOC DNAJC10 LPP-AS2 HIP1R ZBTB14 IGHV1-69 BCAS4 RABGAP1L AICDA OGG1 TSC1 RUBCNL HTRA4 SCARNA2 KLF15 CD37 SNX20 SIGLEC10 ASZ1 NPBWR2 DENND4A MDS2 AMELX OAS2
RHOH GPR18 JCHAIN SEPTIN1 KBTBD8 SUGT1P3 LOC100287598 OR1A2 TASOR2 LOC100652972 IL21R LOC100506216 CEP128 ANKRD7 LOC285286 SYVN1 PXDNL PDZRN4 PDCL2 ZNF821 DENND6B ZCWPW1 HAVCR2 KATNAL2 FGR
WFDC11 EVC2 LOC100130458 FMO1 ARRDC1-AS1 WNK2 NPAS1 EPM2A CD180 FANCA PKHD1L1 CNGA4 SETDB2 HRK LOC100505639 IGHV3-9 CD52 LOC100506660 HMCES ZC3H12D FAM170B SEMA4D MGC13053 IGHD KCNA3
LOC100507266 LOC100507360 IGHM NT5C3A SPACA3 TEX19 PYHIN1 ANGPTL6 C9ORF38 PRDM8 IGKV1D-8 LOC150577 CFAP299 PPP1R16B NAPSB BACH2 RHOBTB2 ALOX5 LTB GNGT2 CD27 IL17RE NRG4 ORAI2 IGLV6-57
CELA3B FBXO10 PPP1R3E LRCH1 NUDT9P1 SH2B2 UTY CAMP TRPC6 OR2J2 CD86 TMEM235 BANK1 MS4A1 LOC282997 RIMS3
